# brachydactyly type A2

Organism: Homo sapiens
Source: Alliance of Genome Resources disease annotations
Evidence codes: IAGP association of genotype and phenotype; IEA electronic annotation

A brachydactyly characterized by autosomal dominant inheritance of malformations of the middle phalanx of the index finger and anomalies of the second toe that has material basis in heterozygous mutation in the BMPR1B gene on chromosome 4q or in the GDF5 gene on chromosome 20q11 or heterozygous duplication in a regulatory element of BMP2 on chromosome 20p12.

Associated genes (4):
- BMP2 (bone morphogenetic protein 2): implicated, IAGP
- BMPR1B (bone morphogenetic protein receptor type 1B): implicated, IAGP
- CDK7 (cyclin dependent kinase 7): implicated via orthology, IEA based on KIN28 (Sce)
- GDF5 (growth differentiation factor 5): implicated via orthology, IEA based on Gdf5 (Mmu) | implicated, IAGP

Identifier: DOID:0110965
Synonyms: BDA2; brachymesophalangy 2; brachymesophalangy II; Mohr-Wriedt type brachydactyly
Parent terms: is a brachydactyly; is a autosomal dominant disease
